GO term: dynein light intermediate chain binding
Species: Schizosaccharomyces pombe
Database: Gene Ontology annotations
Description: Binding to a light intermediate chain of the dynein complex.
Identifier: GO:0051959
Parent terms: is a protein binding
Aspect: molecular function
Evidence codes: IBA biological aspect of ancestor; IEA electronic annotation

Genes annotated directly (1):
- dhc1 (dynein heavy chain, minus-end directed microtubule motor Dhc1): enables, IEA; IBA
